Organism: Mus musculus
Source: miEAA, miRWalk GO mature

microRNAs (75):
- mmu-let-7b-5p
- mmu-let-7c-5p
- mmu-miR-101a-3p
- mmu-miR-106b-5p
- mmu-miR-10a-5p
- mmu-miR-122-5p
- mmu-miR-124-3p
- mmu-miR-125b-5p
- mmu-miR-126a-3p
- mmu-miR-126a-5p
- mmu-miR-128-3p
- mmu-miR-132-3p
- mmu-miR-133a-3p
- mmu-miR-134-5p
- mmu-miR-136-5p
- mmu-miR-140-5p
- mmu-miR-142a-3p
- mmu-miR-146a-5p
- mmu-miR-149-5p
- mmu-miR-150-5p
- mmu-miR-155-5p
- mmu-miR-15a-5p
- mmu-miR-16-5p
- mmu-miR-17-5p
- mmu-miR-181a-1-3p
- mmu-miR-181a-5p
- mmu-miR-184-3p
- mmu-miR-18a-5p
- mmu-miR-190a-5p
- mmu-miR-195a-5p
- mmu-miR-199a-3p
- mmu-miR-19b-3p
- mmu-miR-1a-3p
- mmu-miR-206-3p
- mmu-miR-20b-5p
- mmu-miR-210-3p
- mmu-miR-219a-5p
- mmu-miR-21a-5p
- mmu-miR-221-3p
- mmu-miR-223-3p
- mmu-miR-24-3p
- mmu-miR-26a-5p
- mmu-miR-27a-3p
- mmu-miR-27b-3p
- mmu-miR-297a-5p
- mmu-miR-29b-3p
- mmu-miR-301b-3p
- mmu-miR-30a-5p
- mmu-miR-30c-5p
- mmu-miR-30e-5p
- mmu-miR-31-5p
- mmu-miR-324-3p
- mmu-miR-33-5p
- mmu-miR-340-5p
- mmu-miR-34a-5p
- mmu-miR-34b-5p
- mmu-miR-34c-5p
- mmu-miR-362-5p
- mmu-miR-363-3p
- mmu-miR-375-3p
- mmu-miR-425-5p
- mmu-miR-433-3p
- mmu-miR-449a-5p
- mmu-miR-451a
- mmu-miR-466h-5p
- mmu-miR-494-3p
- mmu-miR-497a-5p
- mmu-miR-503-5p
- mmu-miR-541-5p
- mmu-miR-709
- mmu-miR-758-3p
- mmu-miR-7b-5p
- mmu-miR-9-5p
- mmu-miR-93-5p
- mmu-miR-96-5p

microRNA set: GO0046982 protein heterodimerization activity
